Basophil (id:66)
Homo sapiens, Enrichr library HuBMAP ASCT plus B augmented w RNAseq Coexpression

Set type: marker genes of a cell type
Resource: https://hubmapconsortium.github.io/ccf-asct-reporter/

Genes (104):
ADGRE3, ADGRG3, AIF1, APOBR, BIN2, BTK, C11orf21, C16orf54, CCR2, CD244, CD300A, CD300LB, CD300LF, CD33, CEACAM3, CEACAM4, CEBPE, CFP, CLC, CLEC12A, CLEC12B, CLEC4D, CLEC7A, CPA3, CR1,
CSF2RB, CSF3R, CST7, CTSW, CXCR1, CXCR2, DEFA1, DEFA3, DOK2, DPEP2, FCER1A, FCER1G, FCGR2A, FCGR3B, FCN1, FFAR2, FGR, FPR1, FPR2, GAPT, GATA1, GATA2, GMFG, GP9, HCK,
HDC, HK3, IGSF6, IL18RAP, IL3RA, IL5RA, ITGAX, JAML, LILRA1, LILRA2, LILRA5, LILRB2, LRRC25, LST1, LYL1, LYZ, MCEMP1, MEFV, MNDA, MPEG1, MPO, MS4A2, MS4A3, MS4A6A, MYO1F,
NCF1, NCF4, NFAM1, NFE2, NKG7, P2RX1, P2RY13, PADI4, PECAM1, PLEK, PRAM1, PROK2, RAB44, RASGRP4, RGS18, RNASE2, RNASE3, S100A12, SELP, SIGLEC5, SIGLEC7, SIGLEC9, SIRPB2, SNX20, SPI1,
TLR8, TRGC2, TSPAN32, TYROBP
